exploded through vulva
Caenorhabditis elegans, WormBase phenotype annotations

The animal is ruptured at the vulva and displays an extrusion of internal organs at the site of rupture.

Identifier: WBPhenotype:0000038
Parent terms: is a epithelial system development variant
Child terms with annotated genes: tumor prolapse frequency decreased (1); tumor prolapse frequency increased (2)

Genes whose perturbation gives this phenotype (412):
- pup-2: (RNAi) WBPaper00035157
- T21B10.3: (RNAi) WBPaper00005654; (RNAi) WBPaper00006395
- pole-1: (RNAi) WBPaper00006395
- lin-35: (RNAi) WBPaper00005599
- dli-1: (RNAi) WBPaper00005654
- rege-1: (RNAi) WBPaper00006395
- ppfr-4: (RNAi) WBPaper00024497; (RNAi) WBPaper00029258
- zfh-2: (RNAi) WBPaper00006395
- epi-1: (RNAi) WBPaper00032026
- rbm-39: (RNAi) WBPaper00006395; (RNAi) WBPaper00029258; (RNAi) WBPaper00031224
- rnp-6: (RNAi) WBPaper00029258
- eff-1: (allele) WBPaper00005122
- sdc-3: (RNAi) WBPaper00005599
- elt-1 (GATA-type domain-containing protein;Transcription factor elt-1): (RNAi) WBPaper00024497; (RNAi) WBPaper00034714; (RNAi) WBPaper00031224
- hmg-1.2 (High mobility group protein 1.2): (allele) WBPaper00003453; (RNAi) WBPaper00027756; (RNAi) WBPaper00003453
- W10C8.17: (RNAi) WBPaper00024497
- prp-17: (RNAi) WBPaper00029258
- pash-1: (allele) WBPaper00024573; (allele) WBPaper00041677; (RNAi) WBPaper00024573
- vab-10: (RNAi) WBPaper00006395
- cuti-1: (RNAi) WBPaper00033062
- fem-3: (allele) WBPaper00000922; (allele) WBPaper00050044
- cogc-1 (Conserved oligomeric Golgi complex subunit 1): (RNAi) WBPaper00006395
- let-19: (RNAi) WBPaper00024228
- tag-267: (RNAi) WBPaper00029258
- nmy-2: (RNAi) WBPaper00006395
- R144.18: (RNAi) WBPaper00029258
- syf-2: (RNAi) WBPaper00006395; (RNAi) WBPaper00029258
- inx-12: (RNAi) WBPaper00006395
- egl-43: (RNAi) WBPaper00005654
- mdt-30: (RNAi) WBPaper00005654
- teg-4: (RNAi) WBPaper00029258
- prp-18: (RNAi) WBPaper00005599; (RNAi) WBPaper00031224
- cogc-4: (RNAi) WBPaper00006395; (RNAi) WBPaper00031224
- mom-1 (Protein-serine O-palmitoleoyltransferase porcupine): (allele) WBPaper00002870
- ent-1: (RNAi) WBPaper00024337
- sart-3: (allele) WBPaper00046572
- sdc-1: (allele) WB:WBVar00089532
- npl-4.2 (Nuclear protein localization protein 4 homolog 2): (RNAi) WBPaper00006395
- bet-1: (RNAi) WBPaper00029258
- par-5: (RNAi) WBPaper00005654
- let-526: (RNAi) WBPaper00006395; (RNAi) WBPaper00024497; (RNAi) WBPaper00031224; 1 more
- dcr-1: (allele) WBPaper00004870; (RNAi) WBPaper00006395; (RNAi) WBPaper00024573; 4 more
- blmp-1: (RNAi) WBPaper00029258
- cdk-12: (RNAi) WBPaper00031224
- dpy-21: (RNAi) WBPaper00031224
- calu-1: (allele) WB:WBVar00250748
- prp-21 (uncharacterized protein): (RNAi) WBPaper00005654
- ifc-2: (RNAi) WBPaper00005654; (RNAi) WBPaper00024590
- str-161: (RNAi) WBPaper00006395
- adsl-1: (RNAi) WBPaper00029258
- mdt-28: (RNAi) WBPaper00005654
- magi-1: (RNAi) WBPaper00027076
- bus-16: (allele) WBPaper00026735
- R06B9.7: (allele) WBPaper00002870; (allele) WBPaper00004408
- sfa-1: (RNAi) WBPaper00029258
- dmd-5: (RNAi) WBPaper00006395
- C15C6.3: (RNAi) WBPaper00006395
- cogc-3: (RNAi) WBPaper00004402
- osm-11: (RNAi) WBPaper00029258
- egl-33: (allele) WB:WBVar00089287
- ZK546.19: (RNAi) WBPaper00005654
- pvl-6: (allele) WBPaper00004408
- lin-28: (RNAi) WBPaper00031224; (RNAi) WBPaper00035157
- C15C6.1: (RNAi) WBPaper00031224
- Y48B6A.25: (RNAi) WBPaper00035168
- unc-59: (RNAi) WBPaper00006395; (RNAi) WBPaper00004453; (RNAi) WBPaper00031224; 1 more
- pole-2: (RNAi) WBPaper00006395; (RNAi) WBPaper00029258
- ZK1128.3: (RNAi) WBPaper00005654
- tln-1: (RNAi) WBPaper00006395
- rnp-4: (RNAi) WBPaper00005654
- puf-9: (allele) WBPaper00029255; (RNAi) WBPaper00029255
- dxbp-1: (RNAi) WBPaper00004402; (RNAi) WBPaper00006395; (RNAi) WBPaper00029258
- pri-1: (RNAi) WBPaper00029258
- crn-1: (RNAi) WBPaper00006395; (RNAi) WBPaper00024497
- sft-4: (RNAi) WBPaper00005654; (RNAi) WBPaper00025129; (RNAi) WBPaper00029258; 1 more
- nono-1: (RNAi) WBPaper00024497; (RNAi) WBPaper00029258
- F56G4.8: (allele) WBPaper00056554
- T08B2.11: (RNAi) WBPaper00006395
- cdl-1 (Histone RNA hairpin-binding protein): (RNAi) WBPaper00005654
- let-49: (RNAi) WBPaper00004402
- col-93: (RNAi) WBPaper00006395
- let-765: (RNAi) WBPaper00031057; (RNAi) WBPaper00036029
- chp-1: (RNAi) WBPaper00003759
- fkh-6: (RNAi) WBPaper00005654
- lin-9: (RNAi) WBPaper00006395
- clec-1: (RNAi) WBPaper00029258
- T27C4.7: (RNAi) WBPaper00029258
- dsh-2: (RNAi) WBPaper00005654; (RNAi) WBPaper00006395
- usp-39: (RNAi) WBPaper00029258
- cpd-1: (RNAi) WBPaper00006395
- gsto-1: (RNAi) WBPaper00006395
- hif-1: (allele) WBPaper00038047
- dyci-1: (RNAi) WBPaper00031224
- skr-1: (RNAi) WBPaper00006395
- mex-6: (RNAi) WBPaper00005654
- ubc-12: (RNAi) WBPaper00004402; (RNAi) WBPaper00004363
- unc-37: (RNAi) WBPaper00029258
- dnsn-1: (RNAi) WBPaper00029258
- ent-2: (RNAi) WBPaper00024337
- cpar-1: (RNAi) WBPaper00006395
- spd-1: (RNAi) WBPaper00005654; (RNAi) WBPaper00006395; (RNAi) WBPaper00031224
- orc-4: (RNAi) WBPaper00006395; (RNAi) WBPaper00031224
- anr-11: (RNAi) WBPaper00006395
- sams-3: (RNAi) WBPaper00029258
- kin-1: (RNAi) WBPaper00024497
- F14D7.2: (RNAi) WBPaper00005599
- san-1: (RNAi) WBPaper00029258
- lin-40: (RNAi) WBPaper00029258
- pax-3: (RNAi) WBPaper00005654
- gtf-2F2: (RNAi) WBPaper00006395
- uri-1: (RNAi) WBPaper00004402; (RNAi) WBPaper00006395
- sem-4: (allele) WBPaper00004408
- ehbp-1: (RNAi) WBPaper00006395
- bar-1: (allele) WBPaper00004408; (RNAi) WBPaper00005654; (RNAi) WBPaper00006395; 2 more
- ekl-6: (RNAi) WBPaper00005654; (RNAi) WBPaper00006395
- ned-8 (Ubiquitin-like protein NEDD8): (RNAi) WBPaper00006395; (RNAi) WBPaper00004363
- vps-37: (RNAi) WBPaper00029258
- attf-3: (RNAi) WBPaper00005654
- sec-8: (RNAi) WBPaper00006395; (RNAi) WBPaper00029258
- B0207.6: (RNAi) WBPaper00006395; (RNAi) WBPaper00031224
- klf-3: (RNAi) WBPaper00024497
- let-268: (RNAi) WBPaper00005654; (RNAi) WBPaper00024497
- ula-1: (RNAi) WBPaper00005599; (RNAi) WBPaper00006395; (RNAi) WBPaper00004363
- arf-1: (RNAi) WBPaper00005654; (RNAi) WBPaper00031224
- tbcd-1 (Tubulin-specific chaperone D): (RNAi) WBPaper00006395
- orc-5: (RNAi) WBPaper00005654
- ego-2: (RNAi) WBPaper00024497
- pqn-84: (RNAi) WBPaper00029258
- Y49E10.21: (RNAi) WBPaper00006395
- ZK546.18: (RNAi) WBPaper00005654
- mdt-8: (RNAi) WBPaper00029258
- rack-1: (RNAi) WBPaper00038356
- lin-41: (allele) WBPaper00061301; (RNAi) WBPaper00006395; (RNAi) WBPaper00027076
- dcaf-1: (RNAi) WBPaper00006395
- smc-3: (RNAi) WBPaper00005654
- mus-101: (RNAi) WBPaper00006395
- F56B3.4: (RNAi) WBPaper00006395; (RNAi) WBPaper00031224
- cgh-1: (RNAi) WBPaper00005654; (RNAi) WBPaper00031057; (RNAi) WBPaper00032974
- larp-1: (RNAi) WBPaper00029258
- F54C9.9: (RNAi) WBPaper00005654; (RNAi) WBPaper00029258
- nekl-2: (RNAi) WBPaper00031224
- rsp-2: (RNAi) WBPaper00003988
- gls-1: (RNAi) WBPaper00029258
- M117.3: (RNAi) WBPaper00005654
- pitr-1: (RNAi) WBPaper00027076
- mtr-4: (RNAi) WBPaper00029258
- let-653: (RNAi) WBPaper00027756
- D1046.2: (RNAi) WBPaper00005599
- mex-1: (RNAi) WBPaper00005599
- C03A7.2: (RNAi) WBPaper00006395
- cash-1: (RNAi) WBPaper00029258
- sec-10 (Exocyst complex component 5): (RNAi) WBPaper00006395
- snpc-3.4: (RNAi) WBPaper00005654
- rae-1: (RNAi) WBPaper00006395
- repo-1: (RNAi) WBPaper00029258
- ccnk-1: (RNAi) WBPaper00006395
- mir-1832.1: (RNAi) WBPaper00029258
- npp-3: (RNAi) WBPaper00005654
- mep-1: (RNAi) WBPaper00029258
- png-1: (allele) WBPaper00056554
- trr-1: (RNAi) WBPaper00005654; (RNAi) WBPaper00006395
- lin-1: (allele) WB:WBVar00144296
- ncbp-1: (RNAi) WBPaper00029258; (RNAi) WBPaper00036213; (RNAi) WBPaper00031224
- mat-3 (Cell division cycle protein 23 homolog): (RNAi) WBPaper00029258
- skn-1: (allele) WBPaper00056554
- ina-1: (RNAi) WBPaper00005654
- ifb-1 (Intermediate filament protein ifb-1): (RNAi) WBPaper00006395
- sox-2 (HMG box domain-containing protein;Transcription factor sox-2): (RNAi) WBPaper00029258
- kdin-1: (RNAi) WBPaper00005654; (RNAi) WBPaper00024370
- ubc-9: (RNAi) WBPaper00005654
- zfp-2 (Zinc finger protein zfp-2): (RNAi) WBPaper00029258
- xrn-2: (RNAi) WBPaper00035168
- tbb-2: (RNAi) WBPaper00036429
- Y51H7C.41: (RNAi) WBPaper00006395
- mek-2: (RNAi) WBPaper00029258
- Y51H7C.9: (RNAi) WBPaper00006395; (RNAi) WBPaper00031224
- bud-13: (RNAi) WBPaper00029258
- glp-4: (allele) WBPaper00050044
- hsp-110: (RNAi) WBPaper00005654; (RNAi) WBPaper00006395
- tra-2: (allele) WBPaper00000178; (RNAi) WBPaper00005654; (RNAi) WBPaper00006395
- mrpl-54: (RNAi) WBPaper00029258
- ZC262.7: (RNAi) WBPaper00006395
- sop-2: (RNAi) WBPaper00031224
- F22D6.16: (RNAi) WBPaper00029258
- dlc-1: (RNAi) WBPaper00005654
- fln-2: (RNAi) WBPaper00005654
- nekl-3: (RNAi) WBPaper00006395; (RNAi) WBPaper00066395
- let-92: (RNAi) WBPaper00031224
- unc-116: (RNAi) WBPaper00006395
- lin-42: (RNAi) WBPaper00006395
- cdk-2: (RNAi) WBPaper00006395
- npl-4.1: (RNAi) WBPaper00006395
- ceh-18: (RNAi) WBPaper00031224
- hlh-28: (RNAi) WBPaper00029063
- rsp-4: (RNAi) WBPaper00003988
- div-1: (RNAi) WBPaper00029258
- F37B12.1: (RNAi) WBPaper00005654
- eif-3.D: (RNAi) WBPaper00031224
- hsr-9: (RNAi) WBPaper00029258
- chk-1: (RNAi) WBPaper00066395
- fos-1: (RNAi) WBPaper00005654; (RNAi) WBPaper00024497; (RNAi) WBPaper00027076
- Y57A10A.27: (RNAi) WBPaper00029258
- drp-1: (RNAi) WBPaper00005599
- F10C1.t2: (RNAi) WBPaper00006395
- ben-1: (RNAi) WBPaper00029258
- rsp-6: (RNAi) WBPaper00003988
- lin-29: (RNAi) WBPaper00005654; (RNAi) WBPaper00006395; (RNAi) WBPaper00027716
- arp-11: (RNAi) WBPaper00005654
- T19B10.2: (RNAi) WBPaper00006395
- daf-18: (allele) WBPaper00003347; (RNAi) WBPaper00005599
- F33H2.2 (Protein FAM91A1): (RNAi) WBPaper00006395
- pir-1: (RNAi) WBPaper00005599
- mig-5: (RNAi) WBPaper00005654
- ddx-23: (RNAi) WBPaper00029258; (RNAi) WBPaper00031224
- tcl-2: (allele) WBPaper00005832
- pab-1 (Polyadenylate-binding protein): (RNAi) WBPaper00024924
- mog-5: (RNAi) WBPaper00029258
- F31F4.1: (RNAi) WBPaper00006395
- gld-2: (RNAi) WBPaper00029258
- ant-1.3: (RNAi) WBPaper00029258
- tra-1: (RNAi) WBPaper00005654
- xpd-1: (RNAi) WBPaper00024497; (RNAi) WBPaper00031224
- sex-1: (RNAi) WBPaper00029258
- dnj-22: (RNAi) WBPaper00005654
- ced-10: (RNAi) WBPaper00029258
- rpa-2: (RNAi) WBPaper00006395
- sel-8: (RNAi) WBPaper00004120
- hcp-3: (RNAi) WBPaper00029258
- hmp-2: (RNAi) WBPaper00005599
- arp-1: (RNAi) WBPaper00006395
- sys-1: (RNAi) WBPaper00006395
- unc-61: (RNAi) WBPaper00004453
- glb-12: (RNAi) WBPaper00005654
- mlt-2: (RNAi) WBPaper00029258
- vhp-1: (RNAi) WBPaper00005654
- F55A8.7: (allele) WBPaper00004408
- air-2: (RNAi) WBPaper00066395
- grdn-1 (Girdin homolog): (RNAi) WBPaper00005654
- fnta-1: (RNAi) WBPaper00006395; (RNAi) WBPaper00029258
- ncbp-2: (RNAi) WBPaper00029258; (RNAi) WBPaper00036213
- paa-1: (RNAi) WBPaper00005654
- use-1: (RNAi) WBPaper00031224
- ZK262.9: (RNAi) WBPaper00006395
- pas-3: (RNAi) WBPaper00031224
- ntl-2.1: (RNAi) WBPaper00005654
- eaf-1: (allele) WBPaper00040146
- egal-1: (RNAi) WBPaper00006395
- htz-1: (RNAi) WBPaper00029258
- mig-14: (allele) WBPaper00002870; (allele) WBPaper00004408
- col-92: (RNAi) WBPaper00006395
- dpy-22 (Mediator of RNA polymerase II transcription subunit 12): (RNAi) WBPaper00024228
- clr-1: (RNAi) WBPaper00006395
- let-7: (allele) WBPaper00003929
- prpf-4: (RNAi) WBPaper00029258
- pbrm-1: (allele) WB:WBVar00249463
- mdt-4: (RNAi) WBPaper00005654
- uba-1: (RNAi) WBPaper00027076
- rbm-25: (RNAi) WBPaper00031224
- pvl-5: (allele) WBPaper00004408
- lrp-1: (RNAi) WBPaper00024460
- tba-2: (RNAi) WBPaper00031224
- nap-1: (RNAi) WBPaper00006395
- C07H6.10: (RNAi) WBPaper00005654; (RNAi) WBPaper00032974
- Y47G6A.9: (RNAi) WBPaper00006395
- evl-20: (RNAi) WBPaper00005654; (RNAi) WBPaper00006395
- Y53G8AR.9: (RNAi) WBPaper00006395; (RNAi) WBPaper00031224
- mel-28: (RNAi) WBPaper00006395
- F56G4.10: (allele) WBPaper00056554
- tra-3: (allele) WBPaper00000178
- rbm-22: (RNAi) WBPaper00029258
- cul-4: (RNAi) WBPaper00006395
- pvl-4: (allele) WBPaper00004408
- imp-2: (RNAi) WBPaper00024460
- gtf-2E1: (RNAi) WBPaper00005654
- kin-10: (RNAi) WBPaper00024497; (RNAi) WBPaper00029258
- egl-31: (allele) WB:WBVar00089519
- rnr-2: (RNAi) WBPaper00005654
- sas-4: (RNAi) WBPaper00005654
- snb-1: (RNAi) WBPaper00006395
- inx-13 (Innexin): (RNAi) WBPaper00006395; (RNAi) WBPaper00029258
- aspm-1: (RNAi) WBPaper00006395
- skr-18: (RNAi) WBPaper00006395; (RNAi) WBPaper00031224
- ndc-80: (RNAi) WBPaper00005654
- alg-1 (Protein argonaute-1): (allele) WBPaper00045183; (RNAi) WBPaper00004772; (RNAi) WBPaper00036213; 2 more
- rpap-2: (RNAi) WBPaper00005654; (RNAi) WBPaper00006395
- egl-27: (RNAi) WBPaper00006395
- rbx-1: (RNAi) WBPaper00029258
- atg-3: (RNAi) WBPaper00031224
- bcl-11: (RNAi) WBPaper00031224
- top-1: (RNAi) WBPaper00004402
- Y71F9AM.7: (RNAi) WBPaper00004402
- rbm-34: (RNAi) WBPaper00029258
- ser-3: (RNAi) WBPaper00029258
- col-114: (RNAi) WBPaper00006395
- mec-7: (RNAi) WBPaper00029258; (RNAi) WBPaper00031224
- ddx-15: (RNAi) WBPaper00029258
- cyh-1 (Cyclin-H): (RNAi) WBPaper00006395
- ubc-25: (RNAi) WBPaper00005882
- Y62F5A.11: (RNAi) WBPaper00029258
- cyk-1: (RNAi) WBPaper00005654; (RNAi) WBPaper00006395; (RNAi) WBPaper00029258
- kle-2: (RNAi) WBPaper00005654; (RNAi) WBPaper00006395
- dcp-66: (RNAi) WBPaper00006395
- hmgs-1: (RNAi) WBPaper00031224
- syx-5: (RNAi) WBPaper00029258
- glp-1: (allele) WBPaper00050044
- C36E8.4: (RNAi) WBPaper00036429
- ect-2: (RNAi) WBPaper00005654
- sdz-30 (SKN-1 Dependent Zygotic transcript): (RNAi) WBPaper00006395
- lin-18: (allele) WBPaper00024693
- cdk-4: (RNAi) WBPaper00006395
- Y19D2B.1: (RNAi) WBPaper00006395; (RNAi) WBPaper00031224
- cdt-2: (RNAi) WBPaper00005654; (RNAi) WBPaper00006395; (RNAi) WBPaper00029258
- K08E3.11: (RNAi) WBPaper00024497; (RNAi) WBPaper00029258
- egl-18: (allele) WBPaper00004408; (RNAi) WBPaper00006395; (RNAi) WBPaper00029258
- nud-1: (RNAi) WBPaper00006395
- arf-5: (RNAi) WBPaper00031224
- gfi-2: (RNAi) WBPaper00004402
- madf-3: (RNAi) WBPaper00031224
- ZK262.8: (RNAi) WBPaper00006395
- cdc-37: (RNAi) WBPaper00006395
- dre-1: (RNAi) WBPaper00029151
- col-48: (RNAi) WBPaper00029258
- D2045.9: (RNAi) WBPaper00006395
- crh-2: (RNAi) WBPaper00027076
- let-711: (RNAi) WBPaper00005654
- sur-6: (RNAi) WBPaper00006395
- ptr-15: (allele) WBPaper00026735
- rab-10: (RNAi) WBPaper00029258
- lin-17: (allele) WBPaper00024693
- pry-1 (Axin-like protein pry-1): (RNAi) WBPaper00029258
- hlh-29: (RNAi) WBPaper00029063
- mab-10 (NAB transcription cofactor mab-10): (allele) WB:WBVar00251374
- mak-1: (RNAi) WBPaper00027076
- cls-2: (RNAi) WBPaper00006395
- ZK632.2: (RNAi) WBPaper00006395
- nprl-3: (RNAi) WBPaper00005599
- snr-2: (RNAi) WBPaper00004402
- cpf-1: (RNAi) WBPaper00005654
- mdt-18 (Mediator of RNA polymerase II transcription subunit 18): (RNAi) WBPaper00004402; (RNAi) WBPaper00006395
- sor-1: (RNAi) WBPaper00031224
- H20J04.4: (RNAi) WBPaper00024497
- R144.11: (RNAi) WBPaper00029258
- dpy-5: (RNAi) WBPaper00024497
- ten-1: (allele) WBPaper00032026; (RNAi) WBPaper00025239
- suco-1: (RNAi) WBPaper00006395
- hmgr-1: (allele) WBPaper00040868
- mdt-10: (RNAi) WBPaper00005654
- col-94: (RNAi) WBPaper00006395
- zag-1: (allele) WBPaper00040911
- pap-1: (RNAi) WBPaper00029258
- let-428: (allele) WBPaper00001474
- ain-1: (RNAi) WBPaper00032974
- gon-1: (RNAi) WBPaper00005654; (RNAi) WBPaper00006395
- cel-1: (RNAi) WBPaper00006395
- rsp-8: (RNAi) WBPaper00029258
- hrpu-1: (RNAi) WBPaper00024497; (RNAi) WBPaper00029258
- sas-6: (RNAi) WBPaper00005654
- cri-3: (RNAi) WBPaper00006395
- mys-1: (RNAi) WBPaper00005654
- hbl-1: (RNAi) WBPaper00032974
- Y55D5A.1: (RNAi) WBPaper00006395
- mig-6: (RNAi) WBPaper00005654
- dnc-1: (RNAi) WBPaper00005654; (RNAi) WBPaper00031224
- bus-18: (allele) WBPaper00026735
- him-4: (allele) WBPaper00000179; (RNAi) WBPaper00005654; (RNAi) WBPaper00006395
- cyk-4: (RNAi) WBPaper00024497; (RNAi) WBPaper00029258
- fbf-2: (RNAi) WBPaper00029258
- isw-1: (RNAi) WBPaper00006395
- D2096.14: (RNAi) WBPaper00006395
- col-133: (RNAi) WBPaper00006395
- par-2: (RNAi) WBPaper00005654
- M57.2: (RNAi) WBPaper00005654
- phkg-1: (RNAi) WBPaper00031224
- sacy-1 (RNA helicase): (RNAi) WBPaper00031057
- bub-1: (RNAi) WBPaper00004402; (RNAi) WBPaper00066395
- Y49F6B.2: (RNAi) WBPaper00005654
- asd-2: (RNAi) WBPaper00029258
- cct-4: (RNAi) WBPaper00005654
- chtl-1: (RNAi) WBPaper00029258
- prp-19: (RNAi) WBPaper00005654
- ell-1 (OCEL domain-containing protein): (RNAi) WBPaper00040146
- rfp-1: (RNAi) WBPaper00006395
- hrpa-1: (RNAi) WBPaper00029258
- ddx-46 (ATP-dependent RNA helicase PRP5/DDX46/KHDC4 KH domain-containing protein;RNA helicase): (RNAi) WBPaper00006395; (RNAi) WBPaper00029258
- gsa-1: (RNAi) WBPaper00006395
- vps-39: (RNAi) WBPaper00005599
- orc-2 (Origin recognition complex subunit 2): (RNAi) WBPaper00031224
- tiar-1: (RNAi) WBPaper00005599
- wve-1: (RNAi) WBPaper00029258
- prmt-1: (RNAi) WBPaper00006395
- wrn-1: (RNAi) WBPaper00024206
- sptf-3: (RNAi) WBPaper00006395
- fkb-6: (RNAi) WBPaper00005599
- jun-1: (allele) WB:WBVar00251012
- Y87G2A.1: (RNAi) WBPaper00006395; (RNAi) WBPaper00029258; (RNAi) WBPaper00031224
- acs-4: (RNAi) WBPaper00006395
- xrn-1: (RNAi) WBPaper00035168
- tni-1: (RNAi) WBPaper00006395
- mrpl-23: (RNAi) WBPaper00029258
- pfd-3: (RNAi) WBPaper00006395
- mbk-2: (RNAi) WBPaper00005599
- prp-31: (RNAi) WBPaper00029258
- tba-4: (RNAi) WBPaper00006395; (RNAi) WBPaper00031224
- pop-1 (Protein pop-1): (RNAi) WBPaper00024497; (RNAi) WBPaper00029258; (RNAi) WBPaper00031224; 1 more
- myrf-1: (RNAi) WBPaper00005654
- bcc-1: (allele) WB:WBVar00252421
- abi-1: (RNAi) WBPaper00029258
- xpo-1 (Exportin-1 C-terminal domain-containing protein;Importin N-terminal domain-containing protein): (RNAi) WBPaper00036213; (RNAi) WBPaper00031224
- prp-8: (allele) WBPaper00032287
- kbp-1: (RNAi) WBPaper00029258
- unc-120: (RNAi) WBPaper00029258
- slc-9B.1: (RNAi) WBPaper00005654

Further genes annotated to more specific terms (3):
lgg-3, atg-7, let-363
